Organism: Gallus gallus
Source: miRDB v6.0
Method: targets predicted by MirTarget, scored from 50 to 100; a score above 80 is most likely real

Predicted targets, score 80 to 90 (47):
RNASEH1, ARPC2, MTM1, PRTG, ZNF800, SMC2, VDAC1, STK10, PRKACB, ZRSR2, RIDA, CNTN5, WDR77, SELENOP1, CLGN, DMXL1, PRORSD1P, PRUNE2, ANKRD46, ARHGAP5, SF3B5, CLUL1, DYNLL2, YAF2, NOTCH1,
SRP54, TSEN54, MCTP1, SKP1, P4HA2, KCNB2, MTMR6, OGDHL, CREM, SLC35F5, FEZ2, FAM174B, ARL14EP, PRPSAP2, MAST4, DDX6, BCLAF1, INPP5K, MBNL3, PLAGL2, TMEM38B, SCUBE2

Predicted targets, score 90 to 100 (20):
ADI1, ATAD2, CCSER1, CERT1, CPEB3, DGKD, FAM133B, GATD3A, GSTA2, IMPA1, MEMO1, MON2, NSFL1C, PCDH18, RHOT1, SCN5A, SEPTIN7, STRN3, WBP11, ZFAND5

Transcript models since retired from RefSeq, score 80 or more (35):
- XM_015294019
- XM_015279889
- XM_015279324
- XM_004934707
- XM_004949394
- XM_003642995
- XM_015289938
- XM_015279884
- XM_015287999
- XM_015284845
- XM_015279875
- XM_015287271
- XM_015283577
- XM_015288155
- XM_015284824
- XM_004940944
- XM_015277635
- XM_015278649
- XM_015294020
- XM_004949389
- XM_015277636
- XM_015277310
- XM_015277634
- XM_015283749
- XM_015288839
- XM_015277309
- XM_015289788
- XM_015294021
- XM_015281265
- XM_015279885
- XM_015296458
- XM_015284825
- XM_004940942
- XM_004942982
- XM_015293646

microRNA: gga-miR-449d-3p
